Relations of Homo sapiens CD226 in curated interaction databases, through Pathway Commons

CD226 interacts with ARL10 (BioGRID) [PMID 33961781]; ATP12A (BioGRID) [PMID 33961781]; ATP13A1 (BioGRID) [PMID 33961781]; ATP2B3 (BioGRID) [PMID 33961781]; ATR (BioGRID) [PMID 33961781]; BSCL2 (BioGRID) [PMID 33961781]; C4A (BioGRID) [PMID 33961781]; CDK5RAP3 (BioGRID) [PMID 33961781]; DSTYK (BioGRID) [PMID 33961781]; EIF2B1 (BioGRID) [PMID 33961781]; EIF2B2 (BioGRID) [PMID 33961781]; EIF2B3 (BioGRID) [PMID 33961781]; EIF2B4 (BioGRID) [PMID 33961781]; EIF2B5 (BioGRID) [PMID 33961781]; FYN (BioGRID/HPRD) [PMID 10591186]; GPRC5B (BioGRID) [PMID 33961781]; INTS7 (BioGRID) [PMID 33961781]; ITGB2 (BioGRID/HPRD) [PMID 10591186]; ITPRIPL1 (BioGRID) [PMID 33961781]; KIDINS220 (BioGRID) [PMID 33961781]; KLHL23 (BioGRID) [PMID 33961781]; LTN1 (BioGRID) [PMID 33961781]; MAD2L2 (BioGRID) [PMID 33961781]; MAOB (BioGRID) [PMID 33961781]; MBLAC2 (BioGRID) [PMID 33961781].
CD226 interacts with MEN1 (BioGRID) [PMID 33961781]; NARS1 (BioGRID) [PMID 33961781]; NCAPH2 (BioGRID) [PMID 33961781]; NECTIN2 (IntAct/BioGRID/HPRD) [PMID 12913096, 21982860]; NF1 (BioGRID) [PMID 33961781]; OR52N5 (BioGRID) [PMID 33961781]; PCYOX1 (BioGRID) [PMID 33961781]; PI4KA (BioGRID) [PMID 33961781]; PVR (IntAct/BioGRID/HPRD) [PMID 12913096, 21982860, 30591568]; RAB4A (BioGRID) [PMID 33961781]; SACM1L (BioGRID) [PMID 33961781]; SGSM3 (BioGRID) [PMID 33961781]; TBC1D22B (BioGRID) [PMID 33961781]; THADA (BioGRID) [PMID 33961781]; TIGIT (IntAct) [PMID 25465800]; TMED1 (BioGRID) [PMID 33961781]; TMEM11 (BioGRID) [PMID 33961781]; TMEM128 (BioGRID) [PMID 33961781]; TMEM192 (BioGRID) [PMID 33961781]; TMX4 (BioGRID) [PMID 33961781]; TNFSF9 (BioGRID) [PMID 33961781]; TSC2 (BioGRID) [PMID 33961781]; TTC7B (BioGRID) [PMID 33961781]; TTYH3 (BioGRID) [PMID 33961781]; WASHC5 (BioGRID) [PMID 33961781].
CD226 interacts with XPR1 (BioGRID) [PMID 33961781]; YBX2 (BioGRID) [PMID 33961781]; ZDHHC6 (BioGRID) [PMID 33961781].